Organism: Homo sapiens
Source: Harmonizome dataset HPO Gene-Disease Associations
Set type: phenotype
Association: gene-phenotype associations by mapping disease genes to disease phenotypes
Measurement: association by data aggregation

Genes (22):
SLC25A22, MECP2, SPTAN1, PNPO, RARS2, PNKP, PPT1, COG1, FOXG1, EXOSC3, SLC25A19, TREX1, STAMBP, SNAP29, SEPSECS, MED17, ACO2, TSEN54, MPC1, RNASEH2A, CDKL5, RNASEH2C

Gene set: progressive microcephaly
Progressive microcephaly is diagnosed when the head circumference falls progressively behind age- and gender-dependent norms. (Human Phenotype Ontology, HP_0000253)
Link: http://compbio.charite.de/hpoweb/showterm?id=HP:0000253
